ZNF518A (zinc finger protein 518A)
Homo sapiens, ChEA3 tissue library, ovary

Content: genes co-expressed with the factor in samples of this tissue

Co-expressed genes (300):
PHIP, ZNF770, ZNF33A, ZNF292, ZBTB41, ZBTB44, TIA1, RICTOR, ATF7IP, ZMYM2, BIRC6, ZNF322, ATM, BMPR2, ERBB4, ZNF148, ALG10B, ZNF800, ZNF680, ZC3H11A, PUM2, FEM1B, LMBR1, ZNF644, EPC1,
ZNF678, ZMYM4, KANSL1L, PTPN4, PLXDC2, UBE3A, DPY19L4, PCMTD1, AKAP9, SLC30A6, SCAI, TMEM87B, DDX6, CREB1, ZBTB10, GTF2I, OXR1, VPS13C, ZNF107, ZBED6, ZNF623, PCMTD2, TNKS2, PLCG2, KRIT1,
SF3B1, UBN2, CCNT2, ZNF254, EDEM3, VCPIP1, SOS1, SP3, RIF1, TMEM260, RBM12B, XPO1, REST, SUCO, SPAST, PIK3CA, TMEM106B, HIPK3, MKLN1, SFT2D2, GOLM2, PHF20L1, ZNF451, PPP4R2, PPP4R3B,
STAG2, KMT2C, KLHL24, LRBA, CARF, HNRNPLL, PATJ, CUL5, MYO9A, GLRX5, PURB, ZNF24, PNRC1, KCTD12, MORC3, N4BP2, MOB1A, PRKCI, PHC3, ZNF91, THADA, PPM1A, EXOC4, XIAP, GTF2A1,
ZKSCAN8, ARL5A, ADNP, DSG2, ATL2, PPP1R9A, EPC2, ZNF493, WAPL, PBRM1, FHIP2A, ESR1, MAN1A2, SESN3, THUMPD1, PTH2R, FBXL4, ATOSA, PIAS2, CREBRF, CAPN7, INO80D, FBXL3, RAB11FIP2, BAZ2B,
AFTPH, FRS2, IRF2BP2, UBR2, LPP, SNX13, ADD3, WASL, IREB2, LIFR, ASXL2, ARHGAP5, SCAF11, TBL1XR1, ATP2B4, NRIP1, MON2, USP34, KIDINS220, SPG11, ZYG11B, ZNF146, STEAP2, EPM2AIP1, ZNF117,
APPL1, ZNF626, ZNF252P, MOB1B, MINDY2, SSR1, MGAT4A, DYRK2, SECISBP2L, NIPBL, MBNL3, MFN1, PBX1, ZNF98, FAM8A1, AP000769.1, BMPR1A, RNF152, CTDSPL2, CTNNB1, AHR, ADGRA3, SKIL, FNBP1L, SLC35A5,
CHL1, RPRD1A, FBXO21, PEX1, ARID2, SOS2, SOCS5, PIK3C2A, ZBTB1, ZNF681, TRAPPC8, DCUN1D1, TMEM67, RO60, PREPL, AGL, PSME4, NCKAP1, DMXL1, MBOAT1, SENP7, MAP4K3, ZFP62, SLC25A36, DENND11,
ZMYM6, BICRAL, TTC21B, SMAD2, ATP2B1, NUP133, SYNE2, STON1, GABPA, ICE1, FGD4, B3GNT2, KDM6A, LATS1, ZNF808, RBM27, ZKSCAN1, NHLRC2, ZZZ3, OMA1, REV1, ZNF655, ZNF354B, MAP3K1, NPAT,
EFCAB14, AC003989.3, MGA, NRSN1, STK38L, ZBTB37, EXOC1, NR1D2, ANKIB1, PUS7L, BLTP1, IQGAP1, UBXN4, ELF2, MARCHF1, THNSL1, AFF4, NCOA1, ZNF543, TASOR2, BMPR1B, ABI2, DOP1A, EIF2AK2, ZNF37A,
YIPF4, AC093826.1, PKN2, SLC35A3, NEO1, HBP1, ASH1L, MAP9, MYSM1, RALGAPA1, ZNF248, SERP1, DDX17, LMBRD2, ZNF250, PLLP, ENPP4, LMAN1, CCNG2, FCHO2, SCAF8, LRPPRC, HEATR1, CAND1, ZMYM1,
DUXAP9, AVL9, MTND5P26, DNAJC10, ZNF708, REV3L, ZNF737, POLR2M, ZBTB33, KIAA1143, ZNF260, SACK1A, PPIP5K2, TP53INP1, ARL5B, CEP192, SELENOP, HAPSTR1, IKZF2, RALGAPB, ZNF33B, BLOC1S6, PAPOLG, CNST, ZNF506
